# LY86

Organism: Homo sapiens
Source: Harmonizome dataset Pathway Commons Protein-Protein Interactions
Set type: interacting protein
Association: protein-protein associations from low-throughput or high-throughput protein-protein interaction data
Measurement: association by data aggregation

lymphocyte antigen 86.  (NCBI Entrez Gene Database, 9450)

Genes (8):
APP, CD14, CD180, LY96, MAX, MYC, TAF1, TLR4

Link: http://www.ncbi.nlm.nih.gov/gene/9450
